OPN5 (Homo sapiens): relations recorded in curated interaction databases

OPN5 interacts with LGALS7 (BioGRID) [PMID 33961781]; LGALS7B (BioGRID) [PMID 33961781]; PKP1 (BioGRID) [PMID 33961781].